Disease: primary ciliary dyskinesia 1
Species: Rattus norvegicus
Database: Rat Genome Database disease ontology annotations
Description: A primary ciliary dyskinesia that is characterized by autosomal recessive inheritance with outer dynein arm defect and in about half of patients situs inversus and has material basis in compound heterozygous mutation in the DNAI1 gene on chromosome 9p13.
Identifier: DOID:0110594
Synonyms: CILD1; primary ciliary dyskinesia 1 with or without situs inversus
Parent terms: is a primary ciliary dyskinesia
Evidence codes: ISO sequence orthology; ISS sequence or structural similarity

Genes annotated directly (2):
- Dnai1 (dynein, axonemal, intermediate chain 1): ISO from OMIM; ISO from ClinVar PMID:11231901; ISO from ClinVar PMID:11713099; 1 more
- Rsph1 (radial spoke head component 1): ISO from ClinVar PMID:23993197
